abnormal professional antigen presenting cell morphology
Mus musculus (genes given as human orthologs), Harmonizome dataset MPO Gene-Phenotype Associations

any structural anomaly of a cell capable of processing and presenting lipid and protein antigens to T cells in order to initiate an immune response (Mammalian Phenotype Ontology, MP_0008195)

Link: http://www.informatics.jax.org/searches/Phat.cgi?id=MP:0008195
Set type: phenotype
Association: gene-phenotype associations from phenotyping studies of knockout mice
Measurement: association by various assays depending on phenotype

Genes (535):
IFNAR1 NCKAP1L CLEC10A ADRB2 SHCBP1 GAB2 INPP5D IL10 COL10A1 PEX7 TOB2 GJC2 OSCAR MIR150 PBX1 MFNG SBNO2 RAG2 ZDHHC13 HR RFX5 ID1 FLI1 MFAP2 BCL2
TRAF6 DOCK2 MYT1L ESRRA MITF CLK1 IL2RG GPC3 SPIC ASL GLMP CD79B LDLR ACP2 CD40 MS4A1 ITK PFDN1 REL IGHM LITAF PRKCB NEDD9 IGKC IL6
SLC4A2 GNPTAB SIAE LRP5 EN1 CHI3L1 TCF3 JAK1 MAML1 LRRK2 F2RL1 TNFRSF13C LTA KL ABHD12 CAV1 ZEB1 PTGER2 CCN3 TSPAN2 RIOX2 ABL1 IRF2 CD22 NFKBIA
STEAP4 BANK1 LAT SPARC RIC1 IGLL1 ATP2A2 PRKAG1 ERCC6 PGR IL1RN CNN2 LAIR1 CCR1 TNFSF13B DOCK8 DKK2 BCL6 CEBPE NKX2-3 MADCAM1 IL15 IRAK3 RUNX2 APOE
IL5 JDP2 IDUA FGFR3 CD81 PTHLH IL21 CSF1R PTGS2 CCR2 EWSR1 GIMAP1-GIMAP5 VCP BTK CD68 DTX1 MAVS ZBTB1 GALC FOS NPY2R BCL2L11 PNP SIGLEC1 TNFRSF11A
ZNF318 B3GNT6 AFF1 TIPE2 JAK3 NFKBIB ARHGEF6 CD72 RAG1 NR1D2 NFE2L2 CNTF POSTN PLA2G2D CLCN7 ADA BST1 PARP14 RAD50 PLP1 IL7R BGLAP CIITA GSN LYN
ZBTB46 IFNB1 PCSK1 MALT1 FOSL2 GAPT CAMP SPNS2 BIRC3 SGMS2 PIK3CG APC IGHG1 ITGB2 POLB TRPM2 CHRNA9 CYP27B1 INPP4B POU2F2 KCNA5 NAGLU CXCR4 IL17RB TGFB1
PTN MFSD8 FPR2 LNX1 SOCS1 TLR4 NDUFS4 GBA1 HCK MIR155 ADAM8 MANBA DAPP1 AGER IL6ST CD44 INS C3AR1 NPC1 RARRES2 CSF2 LEP FCGR1A PSAP TYROBP
MSH2 MIR122 SIGLEC10 AVPR1A NOD2 THRA NOS2 ITGB6 EGR1 KLHL6 SFTPD SUCO TRIB1 CD83 FOXP3 CSF1 ARID3A CR2 FAS NXNL1 RASSF5 TGM2 LIF SFN BMF
CCBE1 RGS1 ARHGAP15 EPS15 ANKH CYP19A1 GALNT1 RHO SLC29A3 DLL1 CD40LG CARTPT KLF15 PIK3CD TNFSF15 BMAL1 PLA2G15 IL18 WAS TLR8 MIR210 LYZ RRAS2 IRS1 TCIRG1
PTGER4 SCTR BCL3 IL13 XYLT1 STAT2 IL20RA BATF TNFAIP3 GPR68 ABCD1 MYCL OXSR1 CTSV CLDN18 CXCL14 IL2RB SUMF1 S1PR2 HCST HAX1 FARP2 PARVB LIFR TNFRSF11B
XCR1 BAD DCSTAMP CD8B EEF1A2 ARHGEF1 ATP11C ZC3HC1 IRF4 LYST DCLRE1C NLRP10 IGF2 NPC2 PRDM1 CDKN2B FLT3 ARSG ANKRD11 NFKB1 LTBR MAN2B1 SPPL2A FBLIM1 OGG1
CP THEMIS ADGRF5 NPY1R CYLD PLCG2 SOAT1 ARSA PTPN22 SPI1 MYB ABCG1 FOXP1 TNFRSF13B ERCC2 FBN1 PIK3R1 MED18 EBF1 FCGR2B FNIP1 COMMD3-BMI1 USP21 NFKBID VDR
CERS6 VAV1 PTPRE FASLG STK4 SEPTIN8 MYSM1 P2RX7 AKAP9 RASSF2 CLEC4E CD207 PGM3 NEU1 PIK3AP1 LEPR IL4 MPZ GGT1 CCR7 KMT2E NFKB2 AICDA ADIPOQ C3
NGFR MMP9 AZI2 ITGB3 LIPA AIRE CD79A CD4 ETS1 HIVEP3 CD47 MEFV NOTCH2 MSX2 TNFSF11 PTPRC CCDC171 SAMSN1 CD84 PSTPIP2 PDCD1 BCL11A PTH TLR7 GPR55
BACH2 TRPM4 SYK CCL13 SGPL1 CNOT3 PKN1 PTPN2 GIT2 HSD17B4 LSP1 CDH17 SQSTM1 BATF3 MDK MAPKAPK2 BLNK LIMD1 PRPH2 CD200 GRN ICOS NPR3 SEMA4D C5AR1
IL4R ESR1 TNIP1 PLCL2 PROX1 IL2 CTCF SPP1 LILRB4 SH2B2 C4A CTBS ACKR3 SIGLEC15 MTOR ATP1A3 MCF2L HJV TNFRSF1A TNFRSF17 SH2D1A GJD4 IL5RA PEX3 AKR1A1
DRD2 MAEA XRCC6 PRSS16 SMPD1 DOK3 PAX5 NR3C1 DLK1 WDR1 RGS10 AHR IKZF1 VAV2 CD5 MC4R NFE2 CX3CR1 NBN ABCD2 SCYL1 HOXB8 GPR183 PRKCD CEBPB
CARD11 ERCC8 TCF7 CTSK ENTPD5 HSPG2 KPTN PTPRJ SYTL1 GATA1 TNFRSF1B TP53BP1 CLEC2D TMEM64 MMP2 PTPN6 MSI2 BHLHE41 FCAMR UNC93B1 TRIB2 CD19 ICAM1 NOS1 TANK
LTB IL34 TRAF3 FCMR POU2AF1 FLT3LG NLRP3 NCOR2 CCR6 XCL1 MARCHF1 LGALS3 CTSD IL36R RELB IAPP LILRB3 KITLG IRF8 TRPV5 RELA CLEC4D ATP6V0D2 CD274 EPG5
GNRH1 THRB TNF CD8A MAP3K14 CCR5 CCR4 SH2D3C FCER1G IKZF3 CMKLR1 MX1 BCL10 LRRK1 PDK4 STAT1 RASGRP1 PRKDC ST6GAL1 SIRT7 ADGRE1 JCHAIN RB1 TRAF3IP2 LCN2
CAMK4 UACA PLAT MYD88 RUNX3 SH3BP2 SASH3 HOXA5 RGS13 ZC3H12A
